# CAMK1D

Organism: Homo sapiens
Source: Harmonizome dataset Kinase Library Serine Threonine Kinome Atlas
Set type: kinase
Association: substrate-kinase associations from high-thorughput phosphoproteomics data
Measurement: protein phosphorylation by PSPA

calcium/calmodulin-dependent protein kinase ID. This gene is a member of the calcium/calmodulin-dependent protein kinase 1 family, a subfamily of the serine/threonine kinases. The encoded protein is a component of the calcium-regulated calmodulin-dependent protein kinase cascade. It has been associated with multiple processes including regulation of granulocyte function, activation of CREB-dependent gene transcription, aldosterone synthesis, differentiation and activation of neutrophil cells, and apoptosis of erythroleukemia cells. Alternatively spliced transcript variants encoding different isoforms of this gene have been described. [provided by RefSeq, Jan 2015] (NCBI Entrez Gene Database, 57118)

Genes (100):
CDKN1A, ARHGAP11A, MACF1, NCOR1, MATR3, KRCC1, CASP9, IER2, HUWE1, LYST, SON, SCAF1, ARHGEF17, PPP1R8, TASOR, PLK1, MCOLN2, SAXO6, USP13, CTDP1, SENP2, TRA2A, TRA2B, IRS1, TRIM17,
EPS8L2, SASH3, SASH1, SLC18B1, ZNF687, GPSM2, TAF15, PELI1, USP40, APOBEC3B, PTPDC1, DLC1, TRMT5, NAV1, EMSY, CTR9, TOR4A, BAHD1, MVD, SRSF2, PIGB, MICAL3, ARHGAP6, DEPDC5, CTDSPL2,
LYAR, PRKD3, RARA, HSD17B11, RARG, SYN1, GABRB3, GRIN1, GTSE1, SRRM2, RSBN1, PRKD2, PRKD1, MIDEAS, JPT1, OBSCN, SAMSN1, PPP1R13L, NCOA6, PYGO2, DOCK5, DST, LYL1, DRD3, ARHGAP23,
KCNK9, SUCO, TPH1, PFKFB2, TLN1, TOP2A, SSH3, PRDM2, GRIN2B, SPEG, UBE2O, ZFC3H1, PPIP5K2, BOD1L1, MBOAT2, ASH1L, INCENP, SP100, SF1, PPFIBP1, NHS, NCAPH, CDC26, GPR174, CDKN1B
